Organism: Mus musculus
Source: miEAA, GO Annotations indirect mature

microRNAs (2):
mmu-let-7b-5p, mmu-miR-181a-5p

microRNA set: positive regulation of dipeptide transmembrane transport (GO:2001150)
